# protein-tyrosine sulfotransferase activity

Organism: Caenorhabditis elegans
Source: Gene Ontology annotations
Aspect: molecular function
Evidence codes: IBA biological aspect of ancestor; IDA direct assay; IEA electronic annotation; ISS sequence or structural similarity

Catalysis of the reaction: 3'-phosphoadenosine 5'-phosphosulfate + protein tyrosine = adenosine 3',5'-bisphosphate + protein tyrosine-O-sulfate.

Genes annotated directly (2):
- tpst-1 (Protein-tyrosine sulfotransferase A): enables, IDA PMID:20229090; IDA PMID:9733778; IEA; ISS; 1 more
- tpst-2 (Putative protein-tyrosine sulfotransferase): enables, IEA; ISS; IBA

Identifier: GO:0008476
Synonyms: protein-tyrosine sulphotransferase activity
Parent terms: is a sulfotransferase activity; is a catalytic activity, acting on a protein
